Organism: Mus musculus
Source: Rat Genome Database disease ontology annotations
Evidence codes: IEP expression pattern; IMP mutant phenotype; ISO sequence orthology

Genes annotated directly (4):
- Ccl28 (C-C motif chemokine ligand 28): IEP PMID:17954569
- Mmp9 (matrix metallopeptidase 9): ISO PMID:16816895
- Ppia (peptidylprolyl isomerase A): exacerbates, IMP PMID:28594325
- Ccr5 (C-C motif chemokine receptor 5): IMP PMID:17641009

Disease: Respirovirus Infections
Infections with viruses of the genus RESPIROVIRUS, family PARAMYXOVIRIDAE. Host cell infection occurs by adsorption, via HEMAGGLUTININ, to the cell surface.
Identifier: DOID:9008225
Synonyms: Respirovirus infectious disease
Parent terms: is a Paramyxoviridae Infections
